cellular response to hydrogen peroxide
Xenopus tropicalis, Gene Ontology annotations

Any process that results in a change in state or activity of a cell (in terms of movement, secretion, enzyme production, gene expression, etc.) as a result of a hydrogen peroxide (H2O2) stimulus.

Identifier: GO:0070301
Parent terms: is a cellular response to reactive oxygen species; is a response to hydrogen peroxide
Aspect: biological process
Evidence codes: IBA biological aspect of ancestor

Genes annotated directly (1):
- oser1 (oxidative stress responsive serine-rich 1): involved in, IBA
